negative regulation of collagen biosynthetic process
Mus musculus, Gene Ontology annotations

Any process that stops, prevents, or reduces the frequency, rate or extent of the chemical reactions and pathways resulting in the formation of collagen, any of a group of fibrous proteins of very high tensile strength that form the main component of connective tissue in animals.

Identifier: GO:0032966
Synonyms: negative regulation of collagen anabolism; negative regulation of collagen biosynthesis; negative regulation of collagen formation; negative regulation of collagen synthesis
Parent terms: is a negative regulation of biosynthetic process; is a negative regulation of collagen metabolic process; is a regulation of collagen biosynthetic process
Regulates: negatively regulates collagen biosynthetic process
Aspect: biological process
Evidence codes: IEA electronic annotation; IMP mutant phenotype; ISO sequence orthology

Genes annotated directly (1):
- Emilin1 (elastin microfibril interfacer 1): involved in, IMP (occurs in aortic valve; part of aortic valve morphogenesis; part of negative regulation of collagen fibril organization) PMID:25056700

Genes annotated directly: involved in, ISO; IEA (9):
- Notch1 (notch 1)
- Rap1a (Rap1a member of RAS oncogene family)
- Ppard (peroxisome proliferator activator receptor delta)
- Nppc (natriuretic peptide type C)
- Got1 (glutamic-oxaloacetic transaminase 1, soluble)
- Il10 (interleukin 10)
- Errfi1 (ERBB receptor feedback inhibitor 1)
- Klf15 (Kruppel-like transcription factor 15)
- Cyp7a1 (cytochrome P450, family 7, subfamily a, polypeptide 1)

Genes annotated directly: involved in, ISO (11):
Ager, Il6ra, Fn1, Nr1h4, Il10ra, Cygb, Rapgef3, Pparg, Il6, Ciita, Adora2b
